# membrane raft (GO:0045121)

Organism: Caenorhabditis elegans
Source: WormEnrichr library Coexpression Predicted GO Cellular Component 2018
Set type: genes predicted for the term from their co-expression with genes already linked to it

Genes (182):
vha-5 F54D5.7 acl-7 R102.4 cld-9 maph-1.1 sir-2.2 Y51A2D.13 haf-4 zip-3 elo-2 fard-1 acox-1.1 irg-4 Y32F6B.1 C45E5.1 sma-10 gpd-2 C34H4.1 ets-4 nhr-80 ges-1 asg-2 lec-8 exc-15
ech-5 C17H12.8 tag-10 best-14 tre-3 Y12A6A.1 pcp-2 tba-4 bckd-1B hpo-6 C14C11.4 vha-12 C26B9.5 nep-22 dod-19 acox-1.5 fut-1 sma-5 mrp-1 ncr-1 H20E11.3 mup-4 C26C6.9 R09F10.1 pho-1
C18H7.11 acox-1.4 ifa-1 C18B2.5 pacs-1 clh-1 C18B2.4 saeg-1 twk-34 bar-1 cpr-4 fshr-1 R07E3.1 tba-7 pqn-24 adk-1 haf-9 act-5 nhr-8 smp-2 K02D10.1 pgm-2 klf-1 tpi-1 dhs-28
ctsa-2 ifb-2 tsp-8 hmit-1.3 gpd-3 cpr-5 anmt-2 mpk-2 fat-6 mca-2 argn-1 hacl-1 H20E11.1 pgp-6 ctsa-3.1 itr-1 prdh-1 dhp-1 mans-2 sulp-7 nep-17 Y38F2AR.12 lys-1 aagr-1 bcat-1
gta-1 pcp-3 fozi-1 lec-1 acox-1.6 sdha-1 asb-2 fce-1 elo-1 C29F3.7 vha-4 eppl-1 lec-5 elo-5 ctl-2 pgp-5 daf-22 vha-11 irg-8 F35E12.6 aman-3 ceh-18 nstp-2 csq-1 elo-6
ets-9 aagr-2 ogdh-1 lev-11 elo-3 mxl-3 vha-16 gpa-12 F35E12.10 tmem-135 pmt-1 C34H4.2 mua-3 rhr-1 K08D8.6 T19D12.4 pcp-4 asp-3 D2092.4 lon-1 F56F10.1 amt-4 alp-1 gfi-1 vha-6
hpd-1 C04E12.4 zyx-1 lim-9 gcst-1 smd-1 aldo-1 Y105C5A.24 bgal-2 bcf-1 F32H5.1 kin-16 gsnl-1 Y16B4A.2 gas-1 trak-1 cpz-2 dct-17 mbl-1 F53C11.1 gldc-1 pgp-9 hmit-1.1 dhs-3 cpr-3
F54E2.1 cln-3.1 unc-54 got-1.2 ldp-1 nlt-1 atn-1
